Organism: Rattus norvegicus
Source: miEAA, miRBase Seed family mature

microRNAs (1):
rno-miR-883-3p

microRNA set: AACUGCA
